Organism: Mus musculus
Source: miEAA, GO Annotations indirect mature

microRNAs (1):
mmu-miR-301b-3p

microRNA set: positive regulation of mitotic cytokinetic process (GO:1903438)
